Organism: Mus musculus
Source: Enrichr library MGI Mammalian Phenotype 2017
Set type: genes associated with a phenotype

Genes (16):
Lnpk Fgf18 Fgfr3 Phospho1 Zeb1 Gli3 Smoc1 Pkdcc Slc26a2 Prrx1 Ifitm5 Il6st Sc5d Sox9 Smpd3 Shh

Gene set: MP:0004358 bowed tibia
